# regulation of osteoclast differentiation

Organism: Gallus gallus
Source: Gene Ontology annotations
Aspect: biological process
Evidence codes: IEA electronic annotation

Any process that modulates the frequency, rate or extent of osteoclast differentiation.

Genes annotated directly (2):
- CEBPB (CCAAT/enhancer binding protein beta): involved in, IEA
- MTOR (mechanistic target of rapamycin): involved in, IEA

Further genes annotated to more specific terms (21):
A0A8V0YBI2, DLK1, FAM102A, FBN1, FBXW7, GPR137B, GPR55, IL12B, INFG, LOC419074, LRRC17, NOTCH2, OCSTAMP, POU4F1, POU4F2, PPARGC1B, TM4SF19, TNFAIP6, TNFRSF11A, TNFSF11, TRAF6

Identifier: GO:0045670
Parent terms: is a regulation of myeloid leukocyte differentiation
Regulates: regulates osteoclast differentiation
Child terms with annotated genes: negative regulation of osteoclast differentiation (7); positive regulation of osteoclast differentiation (14)
